# lysosomal HOPS complex (GO:1902501)

Organism: Homo sapiens
Source: miEAA, GO Annotations indirect mature

microRNAs (36):
- hsa-let-7b-5p
- hsa-miR-1233-5p
- hsa-miR-148a-3p
- hsa-miR-185-5p
- hsa-miR-197-3p
- hsa-miR-211-3p
- hsa-miR-30a-5p
- hsa-miR-30b-5p
- hsa-miR-30c-1-3p
- hsa-miR-30c-2-3p
- hsa-miR-30c-5p
- hsa-miR-30d-5p
- hsa-miR-30e-5p
- hsa-miR-335-5p
- hsa-miR-425-5p
- hsa-miR-4270
- hsa-miR-4306
- hsa-miR-4441
- hsa-miR-4634
- hsa-miR-4644
- hsa-miR-4695-3p
- hsa-miR-4714-3p
- hsa-miR-4795-5p
- hsa-miR-5702
- hsa-miR-6511a-3p
- hsa-miR-6511b-3p
- hsa-miR-652-3p
- hsa-miR-6731-5p
- hsa-miR-6736-3p
- hsa-miR-6754-5p
- hsa-miR-6778-5p
- hsa-miR-6787-3p
- hsa-miR-6788-5p
- hsa-miR-6878-5p
- hsa-miR-8085
- hsa-miR-9500
